microRNA set: synaptic transmission, glycinergic (GO:0060012)
Species: Homo sapiens
Database: miEAA, GO Annotations indirect mature

microRNAs (31):
- hsa-miR-579-3p
- hsa-miR-190a-3p
- hsa-miR-7112-3p
- hsa-miR-7843-5p
- hsa-miR-1277-5p
- hsa-miR-335-5p
- hsa-miR-3913-5p
- hsa-miR-221-3p
- hsa-miR-4463
- hsa-miR-6513-5p
- hsa-miR-6879-5p
- hsa-miR-6735-5p
- hsa-miR-194-5p
- hsa-miR-1322
- hsa-miR-103a-3p
- hsa-miR-7-5p
- hsa-miR-26b-5p
- hsa-miR-4662a-3p
- hsa-miR-3616-3p
- hsa-miR-1272
- hsa-miR-3122
- hsa-miR-887-5p
- hsa-miR-664b-3p
- hsa-miR-450a-1-3p
- hsa-miR-5011-5p
- hsa-miR-5196-5p
- hsa-miR-4803
- hsa-miR-4632-5p
- hsa-miR-4711-5p
- hsa-miR-4747-5p
- hsa-miR-4436b-3p
